response to arachidonate
Homo sapiens, Gene Ontology annotations

Any process that results in a change in state or activity of a cell or an organism (in terms of movement, secretion, enzyme production, gene expression, etc.) as a result of an arachidonic acid stimulus.

Identifier: GO:1904550
Synonyms: response to arachidonic acid
Parent terms: is a response to fatty acid
Child terms with annotated genes: cellular response to arachidonate (3)
Aspect: biological process
Evidence codes: IEA electronic annotation; ISS sequence or structural similarity

Genes annotated directly (1):
- PPP5C (protein phosphatase 5 catalytic subunit): involved in, IEA; ISS (has input arachidonoyl-CoA) PMID:15546861

Further genes annotated to more specific terms (3):
KCNK4, KCNK10, KCNK2
